antibiotic biosynthetic process
Danio rerio, Gene Ontology annotations

The chemical reactions and pathways resulting in the formation of an antibiotic, a substance produced by or derived from certain fungi, bacteria, and other organisms, that can destroy or inhibit the growth of other microorganisms.

Identifier: GO:0017000
Synonyms: antibiotic anabolism; antibiotic biosynthesis; antibiotic formation; antibiotic synthesis
Parent terms: is a biosynthetic process; is a antibiotic metabolic process
Aspect: biological process
Evidence codes: IEA electronic annotation

Genes annotated directly (1):
- eevs (2-epi-5-epi-valiolone synthase): involved in, IEA
